# organism osmotic stress response variant WBPhenotype:0000876

Organism: Caenorhabditis elegans
Source: WormEnrichr library RNAi Phenotypes WormBase 2018
Set type: genes associated with a phenotype

Genes (28):
- elt-3 (Transcription factor elt-3)
- fat-7 (Delta(9)-fatty-acid desaturase fat-7)
- lea-1 (Plant Late Embryo Abundant (LEA) related)
- nceh-1 (Alpha/beta hydrolase fold-3 domain-containing protein)
- clec-15 (C-type LECtin)
- spp-21 (Saposin B-type domain-containing protein)
- fat-6 (Delta(9)-fatty-acid desaturase fat-6)
- hgo-1 (Homogentisate 1,2-dioxygenase)
- unc-23 (BAG domain-containing protein)
- cdr-1 (CaDmium Responsive)
- hsp-12.6 (SHSP domain-containing protein)
- spp-9 (Saposin B-type domain-containing protein)
- clec-13 (C-type LECtin)
- F44E5.4 (Heat shock protein 70)
- hsp-12.3 (SHSP domain-containing protein)
- F44E5.5 (Heat shock protein 70)
- tps-1 (Alpha,alpha-trehalose-phosphate synthase)
- ifa-3 (Intermediate filament protein ifa-3)
- tps-2 (Alpha,alpha-trehalose-phosphate synthase;Trehalose-6-phosphate phosphatase C-terminal domain-containing protein)
- mua-6 (Intermediate filament protein ifa-2)
- ttc-36 (Tetratricopeptide repeat protein 36)
- osr-1 (TPR_REGION domain-containing protein)
- wnk-1 (Serine/threonine-protein kinase WNK)
- T19B10.2 (DUF19 domain-containing protein)
- gck-3 (Germinal center kinase 3)
- hsp-70 (Heat shock protein 70)
- rab-6.1 (Ras-related protein rab-6.1)
- pmk-1 (Mitogen-activated protein kinase pmk-1)
